# negative regulation of chemokine (C-X-C motif) ligand 2 production

Organism: Rattus norvegicus
Source: Gene Ontology annotations
Aspect: biological process
Evidence codes: IEA electronic annotation; IMP mutant phenotype; ISO sequence orthology

Any process that stops, prevents or reduces the frequency, rate or extent of chemokine (C-X-C motif) ligand 2 production.

Genes annotated directly (5):
- Klf4 (KLF transcription factor 4): involved in, IEA; ISO
- Map2k5 (mitogen activated protein kinase kinase 5): involved in, IMP PMID:20551324
- Mir146a (microRNA 146a): acts upstream of, ISO
- Oas3 (2'-5'-oligoadenylate synthetase 3): involved in, ISO
- Oas1a (2'-5' oligoadenylate synthetase 1A): involved in, ISO

Identifier: GO:2000342
Synonyms: negative regulation of CXCL2 production; negative regulation of MIP-2 production; negative regulation of MIP2 production; negative regulation of SCYB2 production
Parent terms: is a negative regulation of chemokine production; is a regulation of chemokine (C-X-C motif) ligand 2 production
Regulates: negatively regulates chemokine (C-X-C motif) ligand 2 production
